# PANCREAS

Organism: Homo sapiens
Source: Enrichr library TISSUES Curated 2025
Set type: genes or proteins expressed in a tissue or cell type
Resource: https://tissues.jensenlab.org/Search

Genes (838):
ABAT, ABCC12, ABCC5, ABCC8, ABCD1, ABCG2, ABHD12, ACAA1, ACADVL, ACP6, ACSL3, ADGRL4, ADHFE1, ADIRF, ADRM1, AFAP1L2, AIDA, AIFM3, AIMP1, AKR1B10, AKR7A2, ALAS2, ALDH1A3, ALDH3A1, ALG14,
ALKBH1, AMY2A, AMY2B, ANGPTL4, ANKRD11, ANP32B, ANPEP, ANXA2, ANXA7, ANXA8L1, AOAH, AP1AR, AP3B1, AP3S1, APLP2, APOBEC2, APOBEC3F, APOC3, APOL1, APOL2, APOL3, APOL4, APP, AQP12A, ARAP1,
ARHGAP1, ARHGAP27, ARHGAP33, ARHGAP4, ARHGEF19, ARPC1A, ARRB2, ARSL, ASMTL, ASPHD1, ATF6, ATIC, ATL3, ATP5PD, ATP6V0A1, AURKAIP1, B3GNT6, B4GALT7, BACE1, BAHCC1, BAHD1, BCAP31, BCL2L14, BCL7B, BCL7C,
BCLAF1, BICD2, BLOC1S2, BLVRB, BOP1, BRWD1, BYSL, C2CD2, C2CD2L, CA1, CA13, CA5B, CACFD1, CACNA1D, CALR, CAMK1D, CANT1, CAPN1, CAPN2, CAPN5, CAPNS1, CAPZA2, CASZ1, CBFA2T3, CCDC107,
CCDC22, CCL14, CCL19, CCL2, CCL20, CCL21, CCL22, CCL3L1, CCNDBP1, CCNO, CCR6, CCRL2, CD1D, CD2, CD247, CD38, CD4, CD44, CD48, CD5, CD5L, CD69, CD72, CDADC1, CDC23,
CDC42EP1, CDC42EP2, CDC42EP5, CDCA7, CEACAM6, CEBPA, CEL, CELA2A, CELA3A, CELA3B, CEP63, CEPT1, CETP, CFAP300, CFAP410, CHCHD10, CHGA, CHSY3, CITED2, CKAP4, CLBA1, CLPS, CMTM5, CNIH1, CNIH2,
COA5, COL17A1, COPS4, COX8A, CPA1, CPA2, CPA4, CPB1, CPNE1, CPNE2, CPSF1, CRACR2B, CRB3, CREB3L4, CSGALNACT2, CTBP2, CTDSP2, CTDSPL, CTRB1, CTRB2, CTRC, CTRL, CTSC, CTSS, CTSW,
CTSZ, CXCL14, CXCR6, CYB561A3, CYB561D2, CYB5A, CYB5B, CYSLTR1, DCAKD, DCP1A, DDTL, DDX42, DEAF1, DEF8, DEFA3, DEPDC1B, DFFB, DGAT2, DGCR6L, DHRS1, DMRTC1, DMRTC1B, DNAAF3, DNAAF5, DNAJB12,
DNAJB6, DNASE1, DOK4, DOLK, DPH2, DPM2, DUOX2, DUS1L, DUS3L, DUSP22, DYNC2I1, DYRK1B, E2F1, EBI3, ECI2, ECSIT, EDF1, EDN1, EEF1B2, EHD2, EIF2AK3, ELMO1, ELMOD2, ELOB, ENTREP3,
EPB41L1, EPHA2, EPHB4, ERP27, ETV7, EVA1A, EVI2A, EVL, EZH2, F13A1, F2RL1, FA2H, FAHD1, FAM241B, FAM3A, FARS2, FBH1, FBXO2, FBXO27, FBXO7, FBXW4, FGFBP1, FGFBP2, FGFR1, FGL2,
FIGNL1, FILIP1L, FIS1, FITM1, FKBP11, FKBP8, FLOT2, FOLR2, FOLR3, FOS, FOXL2, FRZB, FST, FXYD5, FYRD1, FZR1, G6PC2, GAD1, GAD2, GALNS, GARIN5A, GBGT1, GCG, GDI2, GFRA3,
GGT1, GIPR, GJA4, GJB5, GJC3, GKN1, GLP1R, GNA11, GNA12, GNA14, GNAS, GNB2, GNMT, GOPC, GORAB, GP2, GP9, GPBAR1, GPBP1L1, GPD1, GPLD1, GPR137, GPR160, GPR171, GPR180,
GPR55, GPRC5C, GPRIN2, GPX3, GPX4, GRINA, GRTP1, GSK3A, GSN, GSTA4, GSTK1, GZMB, GZMH, GZMK, GZMM, H2BC12, H2BC18, HACL2, HARBI1, HAVCR2, HBZ, HCAR2, HCAR3, HCST, HEATR3,
HIF3A, HINT2, HIP1R, HLA-E, HMBOX1, HMG20B, HMGA1, HOMER1, HPCAL1, HPGD, HPN, HPSE, HSD17B12, HSP90AB1, HSPA1A, HSPA1B, HSPB1, HTATIP2, IAPP, ICA1, IFI27L2, IFIT5, IGF2BP2, IGF2BP3, IGFBP6,
IL13RA1, IL1RN, IL32, IL7, ING3, INS, IRF1, ISL1, ITGA6, ITGB4, ITGB6, ITM2A, ITPRID2, ITPRIPL1, KCNJ5, KCNK10, KCNK16, KCNK17, KCNK6, KCNMB1, KCNN4, KCNQ1, KIF1A, KIFC2, KLF11,
KLF13, KLF16, KLHDC9, KLHL7, KLK1, KRT13, KRT14, KRT15, KRT18, KRT19, KRT5, KRT6A, KRT7, L1CAM, LACC1, LAGE3, LAIR1, LAMA4, LAMP1, LCN2, LCOR, LDAH, LEFTY1, LGALS9C, LGR4,
LILRA2, LILRA4, LILRB5, LIPH, LITAF, LMF1, LMO7, LRIG3, LRP5, LRRC17, LRRC41, LRRC8A, LRTM1, LSM14A, LSR, LURAP1L, LUZP1, LYPD1, LYRM4, LZTS1, MAD1L1, MAP1LC3B, MAP4K2, MAP7, MAPK12,
MAPK13, MAPK7, MAPKAPK5, MARCHF4, MARCHF6, MARK3, MAT2B, MAZ, MCF2L2, MCM3, MCRIP2, MCTP2, MDC1, MECOM, MEF2A, METAP2, METTL3, MFGE8, MFN2, MICAL3, MICB, MICOS13, MMP23B, MMP28, MNDA,
MNT, MORF4L2, MOSPD3, MPG, MPHOSPH8, MPP3, MPST, MRAS, MRPL10, MRPL14, MRPL43, MRPL49, MSLN, MSN, MSRB3, MSX2, MT1H, MTCH1, MTG1, MTUS2, MVB12A, MXRA8, MYBPC1, MYD88, MYL4,
MYL7, MZT2A, NAA16, NAA20, NAA38, NAA80, NBPF1, NDUFA3, NDUFAF5, NDUFB1, NECTIN4, NEK6, NEK7, NFKBIB, NFS1, NHERF1, NKRF, NKX2-3, NKX2-5, NKX6-1, NLGN4Y, NOP10, NOTCH2NLB, NOTUM, NPEPL1,
NPIPB3, NPLOC4, NPPB, NPY1R, NR0B2, NR2F6, NR5A1, NSMCE1, NUDCD3, NUDT16, NUDT2, NUP62, NUPR1, OGT, OLFML1, ORMDL2, OSBPL7, OSR1, P2RY4, PABIR2, PABIR3, PADI2, PADI4, PAF1, PAK4,
PARP8, PBXIP1, PCCB, PCGF5, PCIF1, PDGFB, PDHX, PDIA2, PDLIM1, PERP, PEX11G, PFDN6, PFKP, PFN1, PGAP6, PHYKPL, PIK3CG, PITX1, PKLR, PLA2G1B, PLA2G2D, PLA2G4C, PLA2G6, PLCD3, PLCE1,
PLCH2, PLEKHB2, PLEKHG2, PLEKHG3, PLEKHG5, PLEKHH3, PLIN4, PLOD3, PLSCR4, PM20D1, PMM1, PMM2, PNISR, PNLIP, PNLIPRP1, POLR1B, POLR2A, POTEF, PPID, PPM1K, PPP1CA, PPP1R14A, PPP3CA, PPY, PRAP1,
PRELP, PRKAB2, PRKD2, PROCR, PRR12, PRR14, PRSS22, PRSS3, PSMA3, PSMA4, PSMB9, PSMC4, PSMD11, PSMD3, PSME2, PTGER1, PTGES, PTGIR, PTOV1, PTPN13, PTPN9, PTPRJ, PTPRN, PTPRN2, PTPRU,
PTS, PUS3, PVR, PVRIG, PYCARD, PYM1, QPCT, RAB1B, RAB24, RAB25, RAB34, RAB39B, RAD23A, RALGPS1, RAMP2, RBM4, RBP7, REG1A, REG1B, REG3A, REG3G, RELL1, RESP18, RFESD, RFLNB,
RHBDD1, RHNO1, RIMKLA, RIPK2, RMDN1, RNASE1, RNASE3, RNASE4, RNASEH2A, RNASET2, RNF115, RNF121, RNF170, RNF185, RNF186, RNPEPL1, RPIA, RPL13A, RPL14, RPL21, RPL29, RPLP0, RPN2, RPS13, RPS15,
RPS17, RPS25, RPS6, RRP36, RTN4, RTTN, RUVBL1, S100A14, SACK1A, SAFB2, SCG5, SCGB1A1, SCGN, SCTR, SDF4, SEC11C, SEC24D, SEC31A, SEL1L, SELENOT, SEMA4B, SERF2, SERINC3, SERPINI2, SFRP5,
SGCA, SGSH, SH2D3C, SH3BGRL3, SH3BP1, SHARPIN, SHFL, SHISA4, SIAH1, SIGIRR, SIPA1, SKAP1, SKAP2, SLC15A3, SLC16A5, SLC1A2, SLC25A37, SLC25A45, SLC30A8, SLC35A2, SLC35E3, SLC37A2, SLC39A5, SLC4A4, SLC50A1,
SLC52A3, SLCO4A1, SMAD2, SMAD3, SMIM22, SMIM3, SNAP29, SNAP47, SNF8, SNRNP35, SNRPG, SNX16, SNX3, SOX13, SPAG16, SPAM1, SPATA20, SPCS2, SPCS3, SPIC, SPINK1, SPNS1, SPPL2A, SPPL3, SPTLC2,
SPTY2D1, SQSTM1, SREK1, ST20-MTHFS, STAMBPL1, STARD5, STAT3, STIM1, STOML2, STOX1, STX8, SULT1A3, SULT1A4, SUN2, SUOX, TACR1, TACSTD2, TADA3, TAF6, TBC1D10C, TBC1D25, TBL1X, TCF21, TCIRG1, TCTN1,
TDP1, TEK, TENT2, TFG, TFPI, THADA, THAP10, TIMM50, TIMP3, TINAGL1, TIPE2, TJP2, TLCD5, TLE3, TM2D2, TM9SF1, TMBIM1, TMCO6, TMED10, TMED4, TMEM184B, TMEM204, TMEM205, TMEM255B, TMEM50A,
TMEM63B, TMEM9B, TMLHE, TMPRSS4, TMT1A, TMTC1, TOMM20, TOR3A, TP53RK, TPGS1, TPGS2, TPM2, TPRA1, TRADD, TRAT1, TRIM21, TRIM41, TRIM47, TRIOBP, TRIP6, TRPV1, TSPAN17, TSPAN5, TSPAN9, TTC21A,
TTC5, TUBGCP2, TXN2, TXNDC15, UBE2Z, UNC13D, UQCRH, USB1, USP48, VAPA, VILL, VMO1, VPS35L, VWA1, WBP1, WDR33, XYLT2, YAP1, YIPF1, YKT6, YPEL3, ZBTB5, ZBTB7A, ZC4H2, ZDHHC1,
ZFP36, ZFP36L2, ZFYVE28, ZNF414, ZNF417, ZNF471, ZNF488, ZNF575, ZNF655, ZNF787, ZNHIT2, ZPBP, ZPR1
